Organism: Mus musculus
Source: miEAA, GO Annotations indirect mature

microRNAs (50):
mmu-miR-129-5p, mmu-miR-290a-5p, mmu-miR-1195, mmu-miR-3110-5p, mmu-miR-466q, mmu-miR-155-5p, mmu-miR-124-3p, mmu-miR-376c-3p, mmu-miR-3089-5p, mmu-miR-466l-5p, mmu-miR-1199-5p, mmu-miR-3087-3p, mmu-miR-10a-5p, mmu-miR-3102-5p, mmu-miR-760-5p, mmu-miR-496a-3p, mmu-miR-466i-5p, mmu-miR-292a-5p, mmu-miR-450b-3p, mmu-miR-139-5p, mmu-miR-466i-3p, mmu-miR-759, mmu-miR-804, mmu-miR-3082-5p, mmu-miR-466d-5p,
mmu-miR-541-5p, mmu-miR-466k, mmu-miR-709, mmu-miR-679-5p, mmu-miR-1892, mmu-miR-3100-5p, mmu-miR-5135, mmu-miR-323-5p, mmu-miR-10b-5p, mmu-miR-362-3p, mmu-miR-3060-3p, mmu-miR-329-3p, mmu-miR-3471, mmu-miR-1960, mmu-miR-5125, mmu-miR-340-5p, mmu-miR-706, mmu-miR-758-3p, mmu-miR-26a-5p, mmu-miR-684, mmu-miR-881-3p, mmu-miR-339-5p, mmu-miR-9-5p, mmu-miR-7b-5p, mmu-miR-665-3p

microRNA set: ribosome biogenesis (GO:0042254)
